# RAI1 (retinoic acid induced 1)

Organism: Homo sapiens
Source: RegNetwork

Targets (2):
- PIN1 (peptidylprolyl cis/trans isomerase, NIMA-interacting 1)
- TESC (tescalcin)
